Disease: ACCES Syndrome
Species: Rattus norvegicus
Database: Rat Genome Database disease ontology annotations
Identifier: DOID:9004913
Synonyms: ACCES; aplasia cutis congenita with ectrodactyly skeletal syndrome
Parent terms: is a ectodermal dysplasia
Evidence codes: ISO sequence orthology

Genes annotated directly (1):
- Uba2 (ubiquitin-like modifier activating enzyme 2): ISO from OMIM; ISO from ClinVar PMID:25741868
